Organism: Sus scrofa
Source: Gene Ontology annotations
Aspect: molecular function
Evidence codes: IEA electronic annotation

Genes annotated directly (1):
- KAT5 (lysine acetyltransferase 5): enables, IEA

Further genes annotated to more specific terms (1):
- EP300 (E1A binding protein p300)

GO term: peptide crotonyltransferase activity
Catalysis of the reaction: crotonyl-CoA + lysine in peptide = CoA + N-crotonyl-lysine-peptide.
Identifier: GO:0140064
Parent terms: is a acyltransferase activity, transferring groups other than amino-acyl groups
Child terms with annotated genes: histone crotonyltransferase activity (1)
